myopathy
Danio rerio, Alliance of Genome Resources disease annotations

A muscular disease in which the muscle fibers do not function resulting in muscular weakness.

Identifier: DOID:423
Synonyms: Myopathic Condition; Myopathic Conditions; Myopathies
Parent terms: is a muscle tissue disease
Child terms with annotated genes: X-linked myopathy with excessive autophagy (1); myoglobinuria (6); myofibrillar myopathy (29); King Denborough syndrome (2); congenital myopathy (143); myopathy with extrapyramidal signs (1); neurogenic scapuloperoneal syndrome Kaeser type (2); myofascial pain syndrome (2); myositis (117); mitochondrial myopathy (57); muscular atrophy (75); polymyalgia rheumatica (22); Tubular Aggregate Myopathies (4); Reducing Body Myopathies (2); Myopathy with myalgia, increased serum creatine kinase, and with or without episodic rhabdomyolysis (2); myopathy of extraocular muscle (2); muscular dystrophy (245)
Further genes annotated only to more specific terms: 517
Evidence codes: IC inferred by curator; IEA electronic annotation; TAS traceable author statement

Associated genes (67):
- acta1a (actin alpha 1, skeletal muscle a): implicated via orthology, IEA based on Act88F (Dme)
- acta1b (actin alpha 1, skeletal muscle b): implicated via orthology, IEA based on Act88F (Dme)
- actc1b (actin alpha cardiac muscle 1b): implicated via orthology, IEA based on Act88F (Dme)
- acte1 (actin, epsilon 1): implicated via orthology, IEA based on Act88F (Dme)
- ampd1 (adenosine monophosphate deaminase 1 (isoform M)): implicated via orthology, IEA based on AMPD1 (Hsa)
- asnsd1 (asparagine synthetase domain containing 1): implicated via orthology, IEA based on Asnsd1 (Mmu)
- atp2a1 (ATPase sarcoplasmic/endoplasmic reticulum Ca2+ transporting 1): marker via orthology, IEA based on Atp2a1 (Rno)
- clcn1b (chloride voltage-gated channel 1b): implicated via orthology, IEA based on ClC-a (Dme)
- clcn2a (chloride voltage-gated channel 2a): implicated via orthology, IEA based on ClC-a (Dme)
- clcn2b (chloride voltage-gated channel 2b): implicated via orthology, IEA based on ClC-a (Dme)
- clcn2c (chloride voltage-gated channel 2c): implicated via orthology, IEA based on ClC-a (Dme)
- clcnk (chloride voltage-gated channel K): implicated via orthology, IEA based on ClC-a (Dme)
- col15a1a (collagen, type XV, alpha 1a): implicated via orthology, IEA based on Mp (Dme)
- col15a1b (collagen, type XV, alpha 1b): implicated via orthology, IEA based on Mp (Dme)
- col18a1a (collagen type XVIII alpha 1 chain a): implicated via orthology, IEA based on Mp (Dme)
- col18a1b (collagen type XVIII alpha 1 chain b): implicated via orthology, IEA based on Mp (Dme)
- col4a1 (collagen, type IV, alpha 1): implicated via orthology, IEA based on Col4a1 (Dme)
- col4a2 (collagen, type IV, alpha 2): implicated via orthology, IEA based on Col4a1 (Dme)
- col4a6 (collagen, type IV, alpha 6): implicated via orthology, IEA based on Col4a1 (Dme)
- dnm2a (dynamin 2a): implicated via orthology, IEA based on Dnm2 (Mmu)
- dnm2b (dynamin 2b): implicated via orthology, IEA based on Dnm2 (Mmu)
- fhl1a (four and a half LIM domains 1a): implicated, TAS PMID:29735270
- flna (filamin A, alpha (actin binding protein 280)): implicated via orthology, IEA based on cher (Dme)
- flnba (filamin B a): implicated via orthology, IEA based on cher (Dme)
- flncb (filamin C, gamma b (actin binding protein 280)): implicated via orthology, IEA based on cher (Dme)
- golga2 (golgin A2): implicated via orthology, IEA based on GOLGA2 (Hsa)
- hmgcra (3-hydroxy-3-methylglutaryl-CoA reductase a): implicated via orthology, IEA based on Hmgcr (Dme)
- hmgcrb (3-hydroxy-3-methylglutaryl-CoA reductase b): implicated via orthology, IEA based on Hmgcr (Dme)
- ldb3a (LIM domain binding 3a): implicated via orthology, IEA based on alp-1 (Cel)
- lmna (lamin A): implicated via orthology, IEA based on LamC (Dme)
- lmnb1 (lamin B1): implicated via orthology, IEA based on Lam (Dme), LamC (Dme)
- lmnb2 (lamin B2): implicated via orthology, IEA based on LamC (Dme)
- lmnl3 (lamin L3): implicated via orthology, IEA based on LamC (Dme)
- lpla (lipoprotein lipase a): implicated via orthology, IEA based on LPL (Hsa)
- mb (myoglobin): implicated via orthology, IEA based on MB (Hsa)
- megf10 (multiple EGF-like-domains 10): implicated, TAS (sa13029) PMID:31267131 | implicated via orthology, IEA based on drpr (Dme)
- megf11 (multiple EGF-like-domains 11): implicated via orthology, IEA based on drpr (Dme)
- mtm1 (myotubularin 1): implicated via orthology, IEA based on mtm (Dme)
- mtmr1a (myotubularin related protein 1a): implicated via orthology, IEA based on mtm (Dme)
- mtmr1b (myotubularin related protein 1b): implicated via orthology, IEA based on mtm (Dme)
- mtmr2 (myotubularin related protein 2): implicated via orthology, IEA based on mtm (Dme)
- mybpc2b (myosin binding protein Cb): implicated, IC PMID:27022191
- mybpc3 (myosin binding protein C3): implicated via orthology, IEA based on MYBPC3 (Hsa)
- myh6 (myosin, heavy chain 6, cardiac muscle, alpha): implicated via orthology, IEA based on Mhc (Dme)
- myh7 (myosin heavy chain 7): implicated via orthology, IEA based on Mhc (Dme)
- myh7l (myosin heavy chain 7-like): implicated via orthology, IEA based on Mhc (Dme)
- myhb (myosin, heavy chain b): implicated via orthology, IEA based on Mhc (Dme)
- myhc4 (myosin heavy chain 4): implicated via orthology, IEA based on Mhc (Dme)
- myhz1.1 (myosin, heavy polypeptide 1.1, skeletal muscle): implicated via orthology, IEA based on Mhc (Dme)
- myhz1.1l (myosin, heavy polypeptide 1.1, like): implicated via orthology, IEA based on Mhc (Dme)
- myhz1.2 (myosin, heavy polypeptide 1.2, skeletal muscle): implicated via orthology, IEA based on Mhc (Dme)
- myhz1.3 (myosin, heavy polypeptide 1.3, skeletal muscle): implicated via orthology, IEA based on Mhc (Dme)
- myhz2 (myosin, heavy polypeptide 2, fast muscle specific): implicated via orthology, IEA based on Mhc (Dme)
- myo18b (myosin XVIIIB): implicated, TAS (i230) PMID:27879346; TAS (to27c) PMID:27879346; TAS (i311) PMID:27879346; 1 more
- npl (N-acetylneuraminate pyruvate lyase (dihydrodipicolinate synthase)): implicated, TAS PMID:30568043
- obscnb (obscurin, cytoskeletal calmodulin and titin-interacting RhoGEF b): implicated via orthology, IEA based on sls (Dme)
- pdlim5a (PDZ and LIM domain 5a): implicated via orthology, IEA based on alp-1 (Cel)
- pdlim5b (PDZ and LIM domain 5b): implicated via orthology, IEA based on alp-1 (Cel)
- pdlim7 (PDZ and LIM domain 7): implicated via orthology, IEA based on alp-1 (Cel)
- pnpla2 (patatin-like phospholipase domain containing 2): implicated via orthology, IEA based on PNPLA2 (Hsa)
- psmc5 (proteasome 26S subunit, ATPase 5): implicated via orthology, IEA based on RPT6 (Sce)
- smyhc1 (slow myosin heavy chain 1): implicated via orthology, IEA based on Mhc (Dme)
- smyhc2 (slow myosin heavy chain 2): implicated via orthology, IEA based on Mhc (Dme)
- smyhc3 (slow myosin heavy chain 3): implicated via orthology, IEA based on Mhc (Dme)
- tardbpa (TAR DNA binding protein a): implicated via orthology, IEA based on TARDBP (Hsa)
- tardbpb (TAR DNA binding protein b): implicated via orthology, IEA based on TARDBP (Hsa)
- tpm2 (tropomyosin 2 (beta)): implicated via orthology, IEA based on TPM2 (Hsa)
